# positive regulation of protein catabolic process (GO:0045732)

Organism: Drosophila melanogaster
Source: FlyEnrichr library GO Biological Process GeneRIF
Set type: genes linked to the term through PubMed papers that mention both

Genes (19):
192347 Arp1 Cdk1 CrebA eve Fur1 jumu mol N ninaE Nlg4 osk p115 PIP4K Rab5 Rbfox1 Su(H) tkv wit
